46,XY sex reversal 6
Xenopus tropicalis, Alliance of Genome Resources disease annotations

A 46 XY sex reversal characterized by an XY karyotype, phenotypically female genitalia and failure to develop secondary sexual characteristics at puberty including menstruation that has material basis in heterozygous mutation in the MAP3K1 gene on chromosome 5q11.2.

Identifier: DOID:0111769
Synonyms: 46,XY GONADAL DYSGENESIS, PARTIAL OR COMPLETE, MAP3K1-RELATED; 46,XY sex reversal, type 6; MAP3K1-related 46,XY sex reversal, partial or complete; SRXY6
Parent terms: is a autosomal dominant disease; is a 46,XY complete gonadal dysgenesis
Evidence codes: IEA electronic annotation

Associated genes (1):
- map3k1 (mitogen-activated protein kinase kinase kinase 1): implicated via orthology, IEA based on MAP3K1 (Hsa)
